cell surface receptor protein tyrosine phosphatase signaling pathway
Homo sapiens, Gene Ontology annotations

The series of molecular signals initiated by an extracellular ligand binding to a receptor on the surface of the target cell where the receptor possesses protein tyrosine phosphatase activity, and ending with the regulation of a downstream cellular process, e.g. transcription.

Identifier: GO:0007185
Synonyms: transmembrane receptor protein tyrosine phosphatase signaling pathway; transmembrane receptor protein tyrosine phosphatase signalling pathway
Parent terms: is a enzyme-linked receptor protein signaling pathway
Aspect: biological process
Evidence codes: IEA electronic annotation; NAS non-traceable author statement; TAS traceable author statement

Genes annotated directly (6):
- FRS2 (fibroblast growth factor receptor substrate 2): involved in, TAS PMID:9660748
- PTN (pleiotrophin): involved in, TAS PMID:10706604
- PTPRD (protein tyrosine phosphatase receptor type D): involved in, TAS PMID:7896816; IEA
- PTPRF (protein tyrosine phosphatase receptor type F): involved in, TAS PMID:8995282; IEA
- PTPRU (protein tyrosine phosphatase receptor type U): involved in, NAS PMID:8700514
- TRIO (trio Rho guanine nucleotide exchange factor): involved in, TAS PMID:8643598
